KCNIP3 (potassium voltage-gated channel interacting protein 3)
Homo sapiens, ChEA3 tissue library, adipose

Content: genes co-expressed with the factor in samples of this tissue

Co-expressed genes (300):
MARCHF10, TTLL6, OR10Y1P, HTR1B, DIO2, CCDC54, CORIN, SNX8, MC4R, SLITRK1, LRRTM3, COL8A1, TMEFF2, ADRA1B, DNAJC6, C1orf87, TP53I11, MTSS2, TRNP1, FBLN1, PGBD4P8, TMEM114, VSTM2L, PRR16, OPN3,
RPS6KA2, SLC38A4, IL20RB, TMEM178B, RP11-740C1.2, FIBIN, LRATD1, MFGE8, AC226119.4, STMN2, RP11-495P10.9, CAMK2N1, EHD3, MEIS3, ULBP1, SAP30, OR10J5, PROSER2, RPS2P55, ZBTB47, SIX2, CELSR3, PSG4, TCEAL9, GCNT1,
POU3F3, NFXL1, IGF2BP2, MARK4, WDR64, NEBL, TRBV5-8, GMNC, GRIN2D, ROR2, NIPAL3, ALPL, RTN2, SYPL2, SLC39A13, CTB-50L17.10, WNT5B, MKX, TG, GRIA1, CACNB3, WNT5A, SDC4, CCDC8, FHL3,
PRKD1, CCDC102A, SMCO3, EPHB6, TCEAL3, RP11-452G18.2, MYO1D, SYT1, GPR63, HAGHL, ENTREP3, RPS2P46, TMEM171, DKK2, TCEAL4, PRDM8, ANKRD34A, CCDC136, ISL2, CHD3, IL19, CHN1, ERBB2, KLHL38, SLC45A1,
CALD1, CHST2, RPL29P19, CTD-2008P7.6, LAYN, NT5DC2, ADM, PCDHGC3, ZSWIM5P2, TSPAN5, PSORS1C1, DCTN1, NLRP10, PALLD, NID1, ZIC4, LBH, MAPKAPK2, COL3A1, SERINC2, RECK, RAB34, COL7A1, GUCY2D, SLC26A6,
PCOLCE, CD82, RTKN, CPNE7, KCNS1, NSMF, BEX3, PFN2, HOXC11, TTLL11, RP11-439I14.1, PTTG1IP, TSPAN17, EVC2, MEN1, ADAM9, CADM3, PRKCSH, PDGFRB, SPMAP2L, SAMHD1, GTF2F1, TRIM11, MAMLD1, TRAM2,
CNN2, BAIAP2, S100A3, MGAT4B, EVA1B, DIRC1, SLC2A10, GGT5, SERPINF2, TMED3, AC234582.1, SZRD1, GDF5, APC2, RAB11FIP3, SH3GL1, RAMP1, TGFB1I1, GLIS1, GPSM1, ADAMTS2, MATN3, EPN1, SCRN1, RABEP2,
NEFL, CCN4, CCNK, MARVELD1, AC018755.16, PPP1R1C, RP11-114M1.3, B3GALT2, CTD-2008P7.5, TEX29, LPAR1, EVI5L, LLGL1, DENND2B, C11orf87, DBN1, KIF3C, RABAC1, SUMO2P17, TRMT112P3, MRC2, TSSK5P, MTCL3, LOXL1, HSF2BP,
BDH2P1, TPM4, THOC6, PCSK4, TBC1D2, GALK1, MAP4K4, NPHP4, PIK3R2, ADAMTS7P4, ZNF707, IGF2BP3, BAX, BMP1, CYTH3, SUGCT, COL9A2, WDR1, FBLIM1, STEAP1B, UBE2Z, LRP10, THSD4, ZNF497, DAPK3,
TRPV4, COL21A1, PRAF2, CHPF2, LAMA2, TTC23L, WLS, TENT5B, SOX12, FKBP10, RAD1, DRP2, IFT140, ZMAT3, SLC22A17, EIF4G1, CTHRC1, GPX8, TRAF7, ARL4D, STC2, TCF3, SHROOM2, CCDC120, TMEM240,
ZNF346, COL1A2, C19orf47, HCN2, CABYR, FZD2, CHRNA6, DNAJC12, COPS8, ZNF282, LRRC56, CPLANE2, SLC9D1, ITPKA, DLG5, SMAGP, PLXNB2, CDC42EP5, ERGIC1, PPIB, SPATC1L, NR2F1, QPCTL, RAVER1, RPS2,
PHC2, DAP, PLEKHA4, FAM3C, TRIM71, SPRN, AADACL4, FABP7P2, ZNF385B, SPA17, SLC44A1, GORASP2, TMEM98, SPOCK1, PDLIM7, SLC35B2, KLHL17, CNOT3, RRBP1, ARHGEF19, P3H4, EPS8L2, SLC6A9, VAV2, MAGED1
